Pathway: RNA Polymerase II Promoter Escape
Species: Rattus norvegicus
Database: Reactome, Enrichment Map gene sets
Identifier: 10184057
Note: members projected from human orthologs

Genes (43):
- AC109542.1
- Ccnh (cyclin H)
- Cdk7 (cyclin-dependent kinase 7)
- Ercc2 (ERCC excision repair 2, TFIIH core complex helicase subunit)
- Ercc3 (ERCC excision repair 3, TFIIH core complex helicase subunit)
- Gtf2a1 (general transcription factor 2A subunit 1)
- Gtf2a2 (general transcription factor 2A subunit 2)
- Gtf2b (general transcription factor IIB)
- Gtf2e1 (general transcription factor IIE subunit 1)
- Gtf2e2 (general transcription factor IIE subunit 2)
- Gtf2f1 (general transcription factor IIF subunit 1)
- Gtf2f2 (general transcription factor IIF subunit 2)
- Gtf2h1 (general transcription factor IIH subunit 1)
- Gtf2h2 (general transcription factor IIH subunit 2)
- Gtf2h3 (general transcription factor IIH subunit 3)
- Gtf2h5 (general transcription factor IIH subunit 5)
- LOC120098305 (DNA-directed RNA polymerases I, II, and III subunit RPABC3-like)
- Mnat1 (MNAT1 component of CDK activating kinase)
- Polr2a (RNA polymerase II subunit A)
- Polr2b (RNA polymerase II subunit B)
- Polr2c (RNA polymerase II subunit C)
- Polr2d (RNA polymerase II subunit D)
- Polr2e (RNA polymerase II, I and III subunit E)
- Polr2f (RNA polymerase II, I and III subunit F)
- Polr2g (RNA polymerase II subunit G)
- Polr2i (RNA polymerase II subunit I)
- Polr2j (RNA polymerase II subunit J)
- Taf1 (TATA-box binding protein associated factor 1)
- Taf10 (TATA-box binding protein associated factor 10)
- Taf11 (TATA-box binding protein associated factor 11)
- Taf12 (TATA-box binding protein associated factor 12)
- Taf13 (TATA-box binding protein associated factor 13)
- Taf15 (TATA-box binding protein associated factor 15)
- Taf2 (TATA-box binding protein associated factor 2)
- Taf4 (TATA-box binding protein associated factor 4)
- Taf4b (TATA-box binding protein associated factor 4b)
- Taf5 (TATA-box binding protein associated factor 5)
- Taf6 (TATA-box binding protein associated factor 6)
- Taf7 (TATA-box binding protein associated factor 7)
- Taf7l-ps1 (TAF7-like RNA polymerase II, TATA box binding protein (TBP)-associated factor, pseudogene 1)
- Taf9 (TATA-box binding protein associated factor 9)
- Taf9b (TATA-box binding protein associated factor 9b)
- Tbp (TATA box binding protein)
